Organism: Saccharomyces cerevisiae S288C
Source: Gene Ontology annotations
Aspect: biological process
Evidence codes: IBA biological aspect of ancestor

Genes annotated directly (1):
- FMP52 (Fmp52p): involved in, IBA

Further genes annotated to more specific terms (6):
AIF1 NDI1 PST2 RFS1 STE20 YCP4

GO term: positive regulation of programmed cell death
Any process that activates or increases the frequency, rate or extent of programmed cell death, cell death resulting from activation of endogenous cellular processes.
Identifier: GO:0043068
Synonyms: up regulation of programmed cell death; up-regulation of programmed cell death; upregulation of programmed cell death
Parent terms: is a regulation of programmed cell death; is a positive regulation of cellular process
Regulates: positively regulates programmed cell death
Child terms with annotated genes: positive regulation of apoptotic process (3); positive regulation of ferroptosis (3)
